Organism: Drosophila melanogaster
Source: FlyBase phenotype annotations (phenotypic class, or the anatomical structure affected)

Genes whose perturbation gives this phenotype (1):
- SoxN (SoxNeuro): SoxN<GA1192> PMID:12183372

Further genes annotated to more specific terms (21):
abd-A, Abd-B, brk, comm, CycA, CycE, D, Dr, E2f1, exd, gcm, gsb, hh, hth, mira, nkd, pbl, pros, stg, svp, vnd

Phenotype: stage 3 neuroblast
A neuroblast delaminating in the third wave of neuroblast delamination from the ventral neurectoderm. This wave begins during embryonic stage 10 and end during stage 11, and the neuroblasts generally delaminate into the medial and lateral edge of the neuroblast array (Doe, 1992).
Identifier: FBbt:00001393
Synonyms: S3 NB
Parent terms: is a neuroblast
Child terms with annotated genes: neuroblast NB3-1 (2); neuroblast NB4-1 (3); neuroblast NB6-1 (4); neuroblast NB6-4 (19)
